Organism: Drosophila melanogaster
Source: Alliance of Genome Resources curated wild-type expression

Genes expressed here (71):
- aos (argos): (embryonic stage 6, RNA in situ); (embryonic stage 5, RNA in situ); 1 more
- apt (apontic): (embryonic stage 4, RNA in situ); (embryonic stage 6, RNA in situ); 1 more
- bbg (big bang): (embryonic stage 5, RNA in situ); (embryonic stage 6, RNA in situ); 1 more
- bmm (brummer): (embryonic stage 4, RNA in situ); (embryonic stage 6, RNA in situ); 1 more
- bnb (bangles and beads): (embryonic stage 6, RNA in situ); (embryonic stage 5, RNA in situ); 1 more
- byn (brachyenteron): (embryonic stage 6, RNA in situ); (embryonic stage 4, RNA in situ); 2 more
- cad (caudal): (embryonic stage 4, RNA in situ); (embryonic stage 6, RNA in situ); 1 more
- CG31871 (uncharacterized protein): (embryonic stage 6, RNA in situ); (embryonic stage 5, RNA in situ); 1 more
- CG32982 (uncharacterized protein): (embryonic stage 4, RNA in situ); (embryonic stage 6, RNA in situ); 1 more
- CG33298 (uncharacterized protein): (embryonic stage 4, RNA in situ); (embryonic stage 5, RNA in situ); 1 more
- CG34155 (uncharacterized protein): (embryonic stage 6, RNA in situ); (embryonic stage 5, RNA in situ); 1 more
- CG43394 (uncharacterized protein): (embryonic stage 6, RNA in situ); (embryonic stage 4, RNA in situ); 1 more
- CG5888 (uncharacterized protein): (embryonic stage 6, RNA in situ); (embryonic stage 5, RNA in situ); 1 more
- CG8066 (uncharacterized protein): (embryonic stage 4, RNA in situ); (embryonic stage 5, RNA in situ); 1 more
- CG8654 (uncharacterized protein): (embryonic stage 6, RNA in situ); (embryonic stage 5, RNA in situ); 1 more
- chrb (charybde): (embryonic stage 5, RNA in situ); (embryonic stage 6, RNA in situ); 1 more
- comm (commissureless): (embryonic stage 4, RNA in situ); (embryonic stage 6, RNA in situ); 1 more
- comm2 (comm2): (embryonic stage 6, RNA in situ); (embryonic stage 5, RNA in situ); 1 more
- CycE (Cyclin E): (embryonic stage 4, RNA in situ); (embryonic stage 5, RNA in situ); 1 more
- D (Dichaete): (embryonic stage 6, RNA in situ); (embryonic stage 4, RNA in situ); 1 more
- dbo (diablo): (embryonic stage 6, RNA in situ); (embryonic stage 4, RNA in situ); 1 more
- Dgk (Diacyl glycerol kinase): (embryonic stage 5, RNA in situ); (embryonic stage 4, RNA in situ); 1 more
- disco (disconnected): (embryonic stage 4, RNA in situ); (embryonic stage 6, RNA in situ); 1 more
- Doc1 (Dorsocross1): (embryonic stage 6, RNA in situ); (embryonic stage 5, RNA in situ); 1 more
- Doc2 (Dorsocross2): (embryonic stage 5, RNA in situ); (embryonic stage 6, RNA in situ); 1 more
- Doc3 (Dorsocross3): (embryonic stage 6, RNA in situ); (embryonic stage 4, RNA in situ); 1 more
- drm (drumstick): (embryonic stage 5, RNA in situ); (embryonic stage 6, RNA in situ); 1 more
- ebd1 (earthbound 1): (embryonic stage 5, RNA in situ); (embryonic stage 4, RNA in situ); 1 more
- eIF3j (eukaryotic translation initiation factor 3 subunit j): (embryonic stage 4, RNA in situ); (embryonic stage 5, RNA in situ); 1 more
- exd (extradenticle): (embryonic stage 4, RNA in situ); (embryonic stage 5, RNA in situ); 1 more
- fkh (fork head): (embryonic stage 4, RNA in situ); (embryonic stage 5, RNA in situ); 1 more
- GluRIA (Glutamate receptor IA): (embryonic stage 6, RNA in situ); (embryonic stage 5, RNA in situ); 1 more
- hb (hunchback): (embryonic stage 5, RNA in situ); (embryonic stage 4, RNA in situ); 1 more
- janA (janus A): (embryonic stage 5, RNA in situ); (embryonic stage 6, RNA in situ); 1 more
- Kr (Kruppel): (embryonic stage 5, RNA in situ); (embryonic stage 4, RNA in situ); 1 more
- Lac (Lachesin): (embryonic stage 4, RNA in situ); (embryonic stage 6, RNA in situ); 1 more
- mas (masquerade): (embryonic stage 5, RNA in situ); (embryonic stage 4, RNA in situ); 1 more
- MESR3 (Misexpression suppressor of ras 3): (embryonic stage 4, RNA in situ); (embryonic stage 6, RNA in situ); 1 more
- Mkp3 (Mitogen-activated protein kinase phosphatase 3): (embryonic stage 4, RNA in situ); (embryonic stage 5, RNA in situ); 1 more
- mspo (M-spondin): (embryonic stage 6, RNA in situ); (embryonic stage 4, RNA in situ); 1 more
- MsrA (Methionine sulfoxide reductase A): (embryonic stage 6, RNA in situ); (embryonic stage 4, RNA in situ); 1 more
- Mul1 (Mitochondrial E3 ubiquitin protein ligase 1): (embryonic stage 6, RNA in situ); (embryonic stage 5, RNA in situ); 1 more
- Myo31DF (Myosin 31DF): (embryonic stage 5, RNA in situ); (embryonic stage 4, RNA in situ); 1 more
- ND-15 (NADH dehydrogenase (ubiquinone) 15 kDa subunit): (embryonic stage 4, RNA in situ); (embryonic stage 5, RNA in situ); 1 more
- Nek2 (Nek2): (embryonic stage 6, RNA in situ); (embryonic stage 5, RNA in situ); 1 more
- noc (no ocelli): (embryonic stage 4, RNA in situ); (embryonic stage 5, RNA in situ); 1 more
- pcs (parcas): (embryonic stage 4, RNA in situ); (embryonic stage 5, RNA in situ); 1 more
- pdgy (pudgy): (embryonic stage 5, RNA in situ); (embryonic stage 4, RNA in situ); 1 more
- Pepck1 (Phosphoenolpyruvate carboxykinase 1): (embryonic stage 6, RNA in situ); (embryonic stage 4, RNA in situ); 1 more
- phu (phurba tashi): (embryonic stage 4, RNA in situ); (embryonic stage 5, RNA in situ); 1 more
- Prx6c (Peroxiredoxin 6c): (embryonic stage 5, RNA in situ); (embryonic stage 4, RNA in situ); 1 more
- RanGAP (Ran GTPase activating protein): (embryonic stage 6, RNA in situ); (embryonic stage 4, RNA in situ); 1 more
- rau (rau): (embryonic stage 4, RNA in situ); (embryonic stage 6, RNA in situ); 1 more
- RhoGEF3 (Rho guanine nucleotide exchange factor 3): (embryonic stage 4, RNA in situ); (embryonic stage 5, RNA in situ); 1 more
- rib (ribbon): (embryonic stage 5, RNA in situ); (embryonic stage 6, RNA in situ); 1 more
- run (runt): (embryonic stage 5, RNA in situ); (embryonic stage 4, RNA in situ); 1 more
- sala (spalt-adjacent): (embryonic stage 6, RNA in situ); (embryonic stage 5, RNA in situ); 1 more
- salm (spalt major): (embryonic stage 5, RNA in situ); (embryonic stage 4, RNA in situ); 1 more
- sprt (sprite): (embryonic stage 5, RNA in situ); (embryonic stage 4, RNA in situ); 1 more
- Su(H) (Suppressor of Hairless): (embryonic stage 4, RNA in situ); (embryonic stage 5, RNA in situ); 1 more
- TfIIFalpha (Transcription factor IIFalpha): (embryonic stage 6, RNA in situ); (embryonic stage 4, RNA in situ); 1 more
- tipE (temperature-induced paralytic E): (embryonic stage 5, RNA in situ); (embryonic stage 4, RNA in situ); 1 more
- tll (tailless): (embryonic stage 5, RNA in situ); (embryonic stage 6, RNA in situ); 1 more
- tmod (tropomodulin): (embryonic stage 5, RNA in situ); (embryonic stage 6, RNA in situ); 1 more
- toc (toucan): (embryonic stage 5, RNA in situ); (embryonic stage 6, RNA in situ); 1 more
- Traf4 (TNF-receptor-associated factor 4): (embryonic stage 4, RNA in situ); (embryonic stage 6, RNA in situ); 1 more
- Ttd14 (TRPL translocation defect 14): (embryonic stage 5, RNA in situ); (embryonic stage 6, RNA in situ); 1 more
- veil (veil): (embryonic stage 4, RNA in situ); (embryonic stage 6, RNA in situ); 1 more
- wg (wingless): (embryonic stage 6, RNA in situ); (embryonic stage 5, RNA in situ); 1 more
- zfh2 (Zn finger homeodomain 2): (embryonic stage 6, RNA in situ); (embryonic stage 5, RNA in situ); 1 more
- Zmynd8 (Zinc finger MYND-type containing 8): (embryonic stage 5, RNA in situ); (embryonic stage 6, RNA in situ); 1 more

Structure: hindgut anlage in statu nascendi
Anlage in statu nascendi of the hindgut in a stage 5 embryo that will give rise to the hindgut anlage.
Identifier: FBbt:00005424
Synonyms: Asn iHiGP
Parent terms: is a anlage in statu nascendi; part of stage 5 embryo
